Organism: Mus musculus
Source: miEAA, GO Annotations indirect mature

microRNAs (1):
- mmu-miR-124-3p

microRNA set: alpha-L-fucosidase activity (GO:0004560)
